Organism: Gallus gallus
Source: Gene Ontology annotations
Aspect: biological process
Evidence codes: IEA electronic annotation

Genes annotated directly (3):
- OSBPL10 (oxysterol binding protein like 10): involved in, IEA
- OSBPL11 (oxysterol binding protein like 11): involved in, IEA
- OSBPL9 (oxysterol binding protein like 9): involved in, IEA

GO term: phospholipid transfer to membrane
The transfer of a phospholipid from its site of synthesis to the plasma membrane.
Identifier: GO:0006649
Parent terms: is a phospholipid transport; part of membrane organization
